# Fas signaling pathway

Organism: Homo sapiens
Source: Enrichr library BioPlanet 2019
Set type: genes taking part in a curated pathway
Resource: https://tripod.nih.gov/bioplanet/

Genes (115):
ACTA1, ACTA2, ACTB, ACTC1, ACTG1, ACTG2, ADRB2, AGFG1, AKT1, BAK1, BAX, BID, BIRC2, BIRC3, BTK, C2, CAD, CASP10, CASP3, CASP7, CASP8, CASP8AP2, CD47, CFLAR, CHUK,
CLTC, CSNK1A1, CSNK1D, CSNK1E, CSNK1G1, CSNK1G2, CSNK1G3, CUX1, CXCL8, CYC1, CYCS, DAXX, DEDD, DFFA, DIABLO, EGFR, EZR, FADD, FAF1, FAIM2, FAS, FASLG, HIPK3, HSPB1, IKBKB,
IKBKG, IL1A, MAP2K4, MAP2K6, MAP2K7, MAP3K1, MAP3K10, MAP3K11, MAP3K12, MAP3K13, MAP3K14, MAP3K15, MAP3K5, MAP3K7, MAPK1, MAPK10, MAPK11, MAPK12, MAPK13, MAPK14, MAPK15, MAPK3, MAPK4, MAPK6, MAPK7,
MAPK8, MAPK9, MYD88, NFAT5, NFATC1, NFATC2, NFATC3, NFATC4, NFKB1, NFKB2, PAK1, PAK2, PARP1, PAWR, PDCD6, PDPK1, PIK3CA, PIK3CB, PIK3CD, PIK3R1, PIK3R2, PIK3R3, PLEC, PRKCZ, PRKDC,
PTPN13, PTPN6, RB1, RFC1, RIPK1, RIPK2, ROCK1, SLTM, SMPD1, SRC, SYK, TNFRSF6B, TP53, TRAF2, XIAP
